Organism: Caenorhabditis elegans
Source: WormCat

Genes (4):
- pop-1 (Protein pop-1)
- sem-2 (Transcription factor sem-2)
- sox-2 (HMG box domain-containing protein;Transcription factor sox-2)
- sox-3 (Transcription factor sox-3)

Category: Transcription factor: HMG box
